larval central brain
Drosophila melanogaster, Alliance of Genome Resources curated wild-type expression

Larval brain excluding the optic lobes.

Identifier: FBbt:00047889
Parent terms: is a central brain; part of larval brain
Child terms with annotated genes: larval deutocerebrum (46); larval tritocerebrum (6); embryonic/larval mushroom body (83)

Genes expressed here (21):
- CG33090 (uncharacterized protein): (third instar larval stage, in situ reporter) PMID:31690598
- CG7707 (uncharacterized protein): (third instar larval stage, in situ reporter) PMID:31690598
- chn (charlatan): (third instar larval stage, immunohistochemistry) PMID:21762412
- clu (clueless): (third instar larval stage, immunohistochemistry) PMID:23342118
- Cph (Chronophage): (embryonic stage, in situ reporter) PMID:36069896
- dbr (debra): (third instar larval stage, in situ reporter) PMID:31690598
- Delta (delta): (third instar larval stage, in situ reporter) PMID:31690598
- eEF2 (eukaryotic translation elongation factor 2): (third instar larval stage, in situ reporter) PMID:31690598
- for (foraging): (third instar larval stage, in situ reporter) PMID:30303018
- fru (fruitless): (third instar larval stage, in situ reporter) PMID:31690598
- Hel89B (Helicase 89B): (third instar larval stage, in situ reporter) PMID:31690598
- mbl (muscleblind): (third instar larval stage, in situ reporter) PMID:31690598
- mnb (minibrain): (third instar larval stage, immunohistochemistry) PMID:27510975; (third instar larval stage, RNA in situ) PMID:27510975
- pk (prickle): (wandering third instar larval stage, immunohistochemistry) PMID:21276947
- pros (prospero): (third instar larval stage, immunohistochemistry) PMID:21552484; (third instar larval stage, immunohistochemistry) PMID:27510975; 1 more
- qsm (quasimodo): (third instar larval stage, in situ reporter) PMID:31690598
- Rcd-1r (Rcd-1 related): (third instar larval stage, in situ reporter) PMID:31690598
- spict (spichthyin): (third instar larval stage, in situ reporter) PMID:31690598
- stj (straightjacket): (third instar larval stage, in situ reporter) PMID:31690598
- TfAP-2 (Transcription factor AP-2): (third instar larval stage, immunohistochemistry) PMID:27829368; (second instar larval stage, immunohistochemistry) PMID:27829368
- tj (traffic jam): (third instar larval stage, in situ reporter) PMID:31690598

Further genes annotated to more specific terms (120):
- Fmr1 (Fragile X messenger ribonucleoprotein 1)
- Proc (Proctolin)
- kra (krasavietz)
- Fkbp14 (FK506-binding protein 14)
- Rab14 (Rab14)
- Or30a (Odorant receptor 30a)
- sli (slit)
- fuss (fussel)
- DIP-epsilon (Dpr-interacting protein epsilon)
- Rx (Retinal Homeobox)
- hth (homothorax)
- lilli (lilliputian)
- Eaat2 (Excitatory amino acid transporter 2)
- Or83a (Odorant receptor 83a)
- orb (oo18 RNA-binding protein)
- Gr43a (Gustatory receptor 43a)
- Tsp42Ef (Tetraspanin 42Ef)
- ple (pale)
- Or33a (Odorant receptor 33a)
- Met (Methoprene-tolerant)
- CG2162 (uncharacterized protein)
- Rab8 (Rab8)
- Dr (Drop)
- Moe (Moesin)
- vn (vein)
- Rab27 (Rab27)
- ey (eyeless)
- Rab7 (Rab7)
- Or67b (Odorant receptor 67b)
- TyrRII (Tyramine receptor II)
- Or47a (Odorant receptor 47a)
- dnc (dunce)
- Tk (Tachykinin)
- RabX6 (RabX6)
- sfl (sulfateless)
- ab (abrupt)
- Mocs1 (Molybdenum cofactor synthesis 1)
- Or59a (Odorant receptor 59a)
- Slob (Slowpoke binding protein)
- sNPF (short neuropeptide F precursor)
- Tdc2 (Tyrosine decarboxylase 2)
- Or42a (Odorant receptor 42a)
- Phm (Peptidylglycine-alpha-hydroxylating monooxygenase)
- brp (bruchpilot)
- DAAM (Dishevelled Associated Activator of Morphogenesis)
- vvl (ventral veins lacking)
- Or1a (Odorant receptor 1a)
- neur (neuralized)
- Prosap (prosap)
- Rab11 (Rab11)
- Galphaq (G protein alpha subunit q)
- mGluR (metabotropic Glutamate Receptor)
- dlg1 (discs large 1)
- RabX1 (RabX1)
- chinmo (Chronologically inappropriate morphogenesis)
- Rab26 (Rab26)
- Atg1 (Autophagy-related 1)
- VGlut (Vesicular glutamate transporter)
- RapGAP1 (Rap GTPase activating protein 1)
- Rab4 (Rab4)
- Or85c (Odorant receptor 85c)
- Or94b (Odorant receptor 94b)
- Or33b (Odorant receptor 33b)
- Gr21a (Gustatory receptor 21a)
- ChAT (Choline acetyltransferase)
- anox (anorexia)
- sca (scabrous)
- Or45a (Odorant receptor 45a)
- Rab19 (Rab19)
- Oamb (Octopamine receptor in mushroom bodies)
- Mef2 (Myocyte enhancer factor 2)
- Or22c (Odorant receptor 22c)
- Kr-h1 (Kruppel homolog 1)
- Rab18 (Rab18)
- Krn (Keren)
- Myo31DF (Myosin 31DF)
- insc (inscuteable)
- Or24a (Odorant receptor 24a)
- Sh (Shaker)
- Rab1 (Rab1)
- X11L (X11L)
- br (broad)
- RhoGAP100F (Rho GTPase activating protein at 100F)
- Rab10 (Rab10)
- Tab2 (TAK1-associated binding protein 2)
- Rab21 (Rab21)
- Gr2a (Gustatory receptor 2a)
- Fas2 (Fasciclin 2)
- spi (spitz)
- betaTub56D (beta-Tubulin at 56D)
- Or45b (Odorant receptor 45b)
- Nrg (Neuroglian)
- dac (dachshund)
- TyrR (Tyramine receptor)
- Rab6 (Rab6)
- Rab30 (Rab30)
- nab (nab)
- Or49a (Odorant receptor 49a)
- lab (labial)
- Or74a (Odorant receptor 74a)
- Or82a (Odorant receptor 82a)
- Or35a (Odorant receptor 35a)
- Rab3 (Rab3)
- Rab5 (Rab5)
- Or63a (Odorant receptor 63a)
- Rab35 (Rab35)
- Rab2 (Rab2)
- CadN (Cadherin-N)
- Octbeta3R (Octopamine beta3 receptor)
- Egfr (Epidermal growth factor receptor)
- prt (portabella)
- RabX4 (RabX4)
- Or13a (Odorant receptor 13a)
- Rab9 (Rab9)
- scb (scab)
- Or42b (Odorant receptor 42b)
- krz (kurtz)
- gce (germ cell-expressed bHLH-PAS)
- Ddc (Dopa decarboxylase)
- Rab39 (Rab39)
